Organism: Mus musculus
Source: CellMarker 2.0
Tissue: Liver
Condition: normal

Marker genes (33):
- Sparc (secreted acidic cysteine rich glycoprotein): experiment (PMID 34900395)
- Ackr5 (atypical chemokine receptor 5): experiment (PMID 33866021)
- Met (met proto-oncogene, receptor tyrosine kinase): reported as HGF; experiment (PMID 35114417)
- Lyve1 (lymphatic vessel endothelial hyaluronan receptor 1): experiment (PMID 33866021, 34253736, 34469774, 34857782)
- Stab2 (stabilin 2): experiment (PMID 34253736, 34900395)
- CD32b: experiment (PMID 29582235)
- Nrpl: experiment (PMID 32929989)
- Selenop (selenoprotein P): experiment (PMID 34900395)
- Oit3 (oncoprotein induced transcript 3): experiment (PMID 32929989, 33866021); single-cell sequencing (PMID 28166538)
- Kdr (kinase insert domain protein receptor): reported as VEGFR2; experiment (PMID 32929989, 34469774, 34900395, 35114417, 35276271, 35278227)
- Aqp1 (aquaporin 1): experiment (PMID 34900395)
- Igfbp7 (insulin-like growth factor binding protein 7): experiment (PMID 34900395, 35276271)
- Clec4g (C-type lectin domain family 4, member g): experiment (PMID 34469774, 34900395, 35276271)
- F8 (coagulation factor VIII): single-cell sequencing (PMID 28166538)
- Myf6 (myogenic factor 6): single-cell sequencing (PMID 28166538)
- Flt4 (FMS-like tyrosine kinase 4): reported as VEGFR3; experiment (PMID 35114417)
- C1qtnf1 (C1q and tumor necrosis factor related protein 1): single-cell sequencing (PMID 28166538)
- Egfl7 (EGF-like domain 7): experiment (PMID 35278227)
- Mcam (melanoma cell adhesion molecule): reported as CD146; experiment (PMID 35114417)
- Ushbp1 (USH1 protein network component harmonin binding protein 1): experiment (PMID 33866021); single-cell sequencing (PMID 28166538)
- Flt1 (FMS-like tyrosine kinase 1): reported as VEGFR1; experiment (PMID 35114417)
- Pecaml: experiment (PMID 32929989)
- Il1a (interleukin 1 alpha): single-cell sequencing (PMID 28166538)
- Bmp2 (bone morphogenetic protein 2): experiment (PMID 34900395); single-cell sequencing (PMID 28166538)
- Pecam1 (platelet/endothelial cell adhesion molecule 1): experiment (PMID 33817801, 33866021, 34469774, 35278227)
- Plpp3 (phospholipid phosphatase 3): experiment (PMID 34900395)
- Mmrn2 (multimerin 2): single-cell sequencing (PMID 28166538)
- Cdh5 (cadherin 5): experiment (PMID 35278227)
- Ptprb (protein tyrosine phosphatase receptor type B): experiment (PMID 34253736, 35276271)
- Plekhg1 (pleckstrin homology and RhoGEF domain containing G1): experiment (PMID 34253736)
- Pcdh12 (protocadherin 12): single-cell sequencing (PMID 28166538)
- Dpp4 (dipeptidylpeptidase 4): experiment (PMID 33866021); single-cell sequencing (PMID 28166538)
- Tek (TEK receptor tyrosine kinase): experiment (PMID 33866021)

Cell type: Endothelial cell, Liver
Cell Ontology: CL:0000115
Papers: Single-cell spatial reconstruction reveals global division of labour in the mammalian liver. Nature 2017 (PMID 28166538) | Characterization of isolated liver sinusoidal endothelial cells for liver bioengineering. Angiogenesis 2018 (PMID 29582235) | Single-Cell RNA Sequencing Unveils Unique Transcriptomic Signatures of Organ-Specific Endothelial Cells. Circulation 2020 (PMID 32929989) | Dynamically remodeled hepatic extracellular matrix predicts prognosis of early-stage cirrhosis. Cell death & disease 2021 (PMID 33558482) | Proliferation tracing reveals regional hepatocyte generation in liver homeostasis and repair. Science (New York, N.Y.) 2021 (PMID 33632818) | Perivenous Stellate Cells Are the Main Source of Myofibroblasts and Cancer-Associated Fibroblasts Formed After Chronic Liver Injuries. Hepatology (Baltimore, Md.) 2021 (PMID 33817801) | Loss of Claudin-3 Impairs Hepatic Metabolism, Biliary Barrier Function, and Cell Proliferation in the Murine Liver. Cellular and molecular gastroenterology and hepatology 2021 (PMID 33866021) | Single-nucleus RNA-seq2 reveals functional crosstalk between liver zonation and ploidy. Nature communications 2021 (PMID 34253736)
